# Cancer cell, Prostate, Prostate Cancer

Organism: Homo sapiens
Source: CellMarker 2.0
Tissue: Prostate
Condition: Prostate Cancer

Marker genes (7):
- AMACR (alpha-methylacyl-CoA racemase): experiment (PMID 32913135)
- ATAD2 (ATPase family AAA domain containing 2): experiment (PMID 34489465)
- EGFR (epidermal growth factor receptor): experiment (PMID 34489465)
- PFKFB4 (6-phosphofructo-2-kinase/fructose-2,6-biphosphatase 4): experiment (PMID 34489465)
- PIAS2 (protein inhibitor of activated STAT 2): experiment (PMID 34489465)
- UBE2T (ubiquitin conjugating enzyme E2 T): experiment (PMID 34489465)
- WFDC2 (WAP four-disulfide core domain 2): experiment (PMID 32678075)

Cell Ontology: CL:0001064
Papers: WFDC2 suppresses prostate cancer metastasis by modulating EGFR signaling inactivation. Cell death & disease 2020 (PMID 32678075) | Multiplex Immunofluorescence in Formalin-Fixed Paraffin-Embedded Tumor Tissue to Identify Single-Cell-Level PI3K Pathway Activation. Clinical cancer research : an official journal of the American Association for 2020 (PMID 32913135) | Single-cell ATAC and RNA sequencing reveal pre-existing and persistent cells associated with prostate cancer relapse. Nature communications 2021 (PMID 34489465)
